Gene set: Fetal macrosomia
Species: Homo sapiens
Database: Enrichr library Rare Diseases AutoRIF ARCHS4 Predictions
Set type: genes associated with a disease
Resource: https://amp.pharm.mssm.edu/geneshot/

Genes (200):
CDC42BPB, HPN, ALDH4A1, MAPKAPK2, FOSL2, CPB2, TNS1, ACIN1, TF, MGAT4B, TOM1, SLC38A10, MAT1A, ANO6, PICALM, EPHX1, APLP2, F5, CFI, PLXND1, SLC2A2, ITIH1, TMEM63B, MYO9B, TPCN1,
ORM2, NDST1, DLST, AMBP, ORM1, C2, TMEM127, NOP9, SERPINA5, MST1P2, ITIH3, SPSB1, GJB1, LAMP1, RRBP1, DNM2, NOMO1, TFE3, UBR4, ILRUN, SPTBN1, RPS6KA3, SNX33, APOA5, PAH,
LAMC1, ARHGEF11, PLG, CTDSP1, KHNYN, FGG, MOGS, A2M, PXDC1, GRINA, PROC, TNS3, SEPTIN9, ITIH2, C1RL, C5, C3, CFH, APOH, ZSWIM8, SLC12A4, H6PD, LRP1, PC, SERPIND1,
HPX, FURIN, AHSG, SELENOP, EPAS1, FGA, IGF2R, TJP2, ACSL4, ABCD1, UPF1, MYH9, TM9SF4, B4GALT5, C1S, P4HB, MGAT1, MINK1, F11, C4BPA, SLC38A3, ORMDL3, APOC1, ACO1, ERGIC1,
IL13RA1, MYO1C, INPPL1, ITIH4, KIF13A, NOMO2, HDLBP, C8A, LDHD, ARFGEF2, CERS2, SLC39A7, TRIP10, PRODH2, LAMB2, ASGR2, C1R, ACSM5, SDF4, HPR, MLXIPL, F2, GLUD1, AKT1, ALB,
UGT2B10, CYP27A1, FGL1, SNTB1, FGB, RAD23B, APOC4-APOC2, SLC39A14, PACSIN2, RAPGEF1, NAGLU, ARG1, F7, CFB, LRP10, SEC16B, AOX1, NUCB1, C4B, SERPINF2, ACADVL, SERPINA7, TMBIM1, NID1, ZDHHC5,
SERPINA1, EHBP1L1, ZC3H7B, LASP1, HGD, PFKFB3, GAA, ADH1B, C4A, MST1, PBX2, ATRN, C8B, SERPINF1, VTN, TNIP1, NFE2L1, FLII, SNX9, SUPT6H, TRIP12, FTCD, FNDC3B, SEC61A1, ARHGEF10L,
RP5-966M1.6, GNS, WDR81, AGT, ANG, TRIM25, POR, TAOK2, LRP5, KIF1C, TGOLN2, OGFR, PLEKHM2, SBNO2, ACSL1, OGDH, CHMP4B, TGFBR2, CHPF2, ISY1-RAB43, TLN1, SURF4, RXRA, TBC1D2B, PRKACA
